RIC1 (Homo sapiens): relations recorded in curated interaction databases

RIC1 interacts with ACE (IntAct) [PMID 24502978]; ACOT7 (IntAct) [PMID 24502978]; ACSBG1 (IntAct) [PMID 24502978]; AHSA1 (IntAct) [PMID 24502978]; ATAD2 (IntAct) [PMID 24502978]; ATF2 (BIND) [PMID 15546613]; B3GAT1 (BioGRID) [PMID 34079125]; BET1 (IntAct/BioGRID) [PMID 29568061]; C1orf210 (BioGRID) [PMID 33961781]; CAV1 (BioGRID) [PMID 34079125]; CD247 (IntAct) [PMID 24502978]; CFLAR (IntAct) [PMID 24502978]; DHX9 (IntAct) [PMID 24502978]; DNASE1L3 (IntAct) [PMID 24502978]; DNHD1 (IntAct) [PMID 24502978]; E2F1 (BIND) [PMID 11799067]; E2F4 (BIND) [PMID 11799067, 15525513, 15782160]; EBAG9 (BioGRID) [PMID 34079125]; EEF1G (IntAct) [PMID 24502978]; EIF5A (IntAct) [PMID 24502978]; ELOVL5 (BioGRID) [PMID 34079125]; EWSR1 (IntAct) [PMID 24502978]; GJD3 (BioGRID) [PMID 34079125]; H2AZ2 (IntAct) [PMID 24502978]; H4C1 (IntAct) [PMID 24502978].
RIC1 interacts with H4C11 (IntAct) [PMID 24502978]; H4C12 (IntAct) [PMID 24502978]; H4C13 (IntAct) [PMID 24502978]; H4C14 (IntAct) [PMID 24502978]; H4C15 (IntAct) [PMID 24502978]; H4C16 (IntAct) [PMID 24502978]; H4C2 (IntAct) [PMID 24502978]; H4C3 (IntAct) [PMID 24502978]; H4C4 (IntAct) [PMID 24502978]; H4C5 (IntAct) [PMID 24502978]; H4C6 (IntAct) [PMID 24502978]; H4C8 (IntAct) [PMID 24502978]; H4C9 (IntAct) [PMID 24502978]; HNRNPA3 (IntAct) [PMID 24502978]; HNRNPCL2 (IntAct) [PMID 24502978]; HNRNPH1 (IntAct) [PMID 24502978]; HNRNPL (BioGRID) [PMID 28611215]; HNRNPU (IntAct) [PMID 24502978]; IQANK1 (IntAct) [PMID 24502978]; JUN (BIND) [PMID 15546613]; LRPPRC (IntAct) [PMID 24502978]; MACROH2A1 (IntAct) [PMID 24502978]; MAP1LC3A (IntAct/BioGRID) [PMID 35044719]; MAP1LC3B (IntAct/BioGRID) [PMID 35044719]; MECP2 (BIND) [PMID 14633992].
RIC1 interacts with NAP1L1 (IntAct) [PMID 24502978]; NCOR1 (BIND) [PMID 15729358]; NCOR2 (BIND) [PMID 15729358]; NLGN1 (IntAct) [PMID 24502978]; NOLC1 (IntAct) [PMID 24502978]; NPM1 (IntAct) [PMID 24502978]; NSUN5P2 (IntAct) [PMID 24502978]; NUP205 (IntAct) [PMID 24502978]; PIAS2 (BIND) [PMID 15580267]; POLR2A (BIND) [PMID 15899964]; PRKDC (IntAct) [PMID 24502978]; PWP2 (IntAct) [PMID 24502978]; RAB1A (IntAct) [PMID 24502978]; RAB7A (BioGRID) [PMID 34432599]; RALY (IntAct) [PMID 24502978]; RALYL (IntAct) [PMID 24502978]; RBL2 (BIND) [PMID 15525513]; RGP1 (BioGRID) [PMID 33961781]; RPS27A (IntAct) [PMID 24502978]; SF3B3 (IntAct) [PMID 24502978]; SKOR1 (IntAct) [PMID 24502978]; SLC25A5 (IntAct) [PMID 24502978]; STX6 (BioGRID) [PMID 34079125]; SYNGR1 (BioGRID) [PMID 33961781]; TAF1 (BIND) [PMID 15899964].
RIC1 interacts with TGOLN2 (IntAct/BioGRID) [PMID 29568061]; TMF1 (IntAct) [PMID 24502978]; TOP3B (BioGRID) [PMID 35748872]; TRIM25 (BioGRID) [PMID 29117863]; VIRMA (BioGRID) [PMID 29507755]; ZFPL1 (BioGRID) [PMID 34079125].